SNB19
Homo sapiens, Enrichr library NCI-60 Cancer Cell Lines

Set type: genes highly expressed in a cancer cell line relative to other lines
Resource: http://biogps.org/downloads/

Genes (183):
ACKR3, ADORA2B, AFF4, AGPAT5, AGPS, AKTIP, AMPD1, ANGPT2, APBB2, ARHGEF4, ATG4A, ATG5, ATP1A1, BICD1, BLTP1, BLTP2, BNIP3, BRCC3, CALM3, CAST, CD44, CD58, CD70, CDC42EP3, CDH11,
CDH4, CDON, CENPI, CHIC2, CHST3, CLOCK, CNR1, CSF1, CTNND2, CUEDC1, DAG1, DCBLD2, DRC9, DRD2, DYNC1I1, EDIL3, EEA1, EFEMP1, EHBP1, EMC1, ENO1, EPHA3, EPHB3, ERI3, EXT2,
EYA4, FAM3A, FBLN1, FGF12, FLNA, FOSL2, FTO, G3BP2, GADD45B, GASK1B, GCLM, GFAP, GLRB, GMEB1, GPC1, GPD2, GPI, GPM6A, HACD2, HS3ST3A1, HTR7, IDS, IGFBP2, IGFBP7, IKBKG,
ITFG1, ITGB1BP1, ITGB4, ITM2B, KBTBD2, KIRREL1, LAMP2, LDOC1, LIMCH1, LIMK1, LRRFIP2, LYPD1, MACROH2A1, MALT1, MAN1A2, MAP1B, MAP3K14, MAP3K4, MARCKS, MECP2, MED28, MFAP3L, MFSD6, MMUT, MTMR1,
N4BP1, NDP, NF2, NOTCH2, NRP2, NRTN, OPA3, PALLD, PCDHGA9, PCYT1A, PDE1C, PDLIM4, PDZD2, PFKFB4, PGK1, PIP5K1C, PIPOX, PLXNA3, PLXND1, PNKP, POLR2B, POPDC3, POU3F2, PPARD, PPP1CB,
PRKAR2A, PSKH1, PTHLH, PTN, PTPN12, PTPRJ, PTPRR, PVR, RARB, RASSF4, RBL2, RCAN3, RCHY1, RPGRIP1L, RTL8C, SAP30, SEC22B, SEMA3A, SGCE, SH3BP2, SLC12A4, SLC16A1, SLC18A2, SLC1A3, SLC38A3,
SLC6A6, SMG9, SNX7, SOX21, SPHK2, ST3GAL2, STK17A, STRN4, SYT11, TAB2, TBC1D9B, TGFA, THBS1, TKT, TKTL1, TMEM45A, TRIM2, TSPAN15, TTC23, TTLL7, UBA6, UBE2H, UQCRC1, URI1, USB1,
UTRN, VAV2, VLDLR, WARS2, ZBED1, ZBTB20, ZNF358, ZNF576
